# ABprpapp

Organism: Caenorhabditis elegans
Source: WormBase anatomy annotations

embryonic cell

Genes expressed here (6):
- egl-18 (Putative transcription factor egl-18): WBPaper00004833
- elt-6 (Transcription factor elt-6): WBPaper00004833
- hcp-3 (Histone H3-like centromeric protein hcp-3): uncertain, WBPaper00005281
- hlh-2 (Helix-loop-helix protein hlh-2): WBPaper00002826
- pes-1 (Forkhead box protein pes-1): WBPaper00040986; WBPaper00001926
- ten-1 (EGF-like domain-containing protein;Teneurin-1;Tox-GHH domain-containing protein): WBPaper00025239

Genes expressed here: WBPaper00040986 (23):
mep-1, sdc-2, lin-11, nfyb-1, tbx-11, fkh-4, lin-13, ZK185.1, B0310.2, attf-2, sup-37, lsy-27, mml-1, pha-4, F16B12.6, aptf-4, swsn-7, isw-1, ceh-36, gadr-1, glp-1, egl-27, sea-1

Identifier: WBbt:0005852
Parent terms: is a embryonic cell
